# RFWD3

Organism: Homo sapiens
Source: Harmonizome dataset Pathway Commons Protein-Protein Interactions
Set type: interacting protein
Association: protein-protein associations from low-throughput or high-throughput protein-protein interaction data
Measurement: association by data aggregation

ring finger and WD repeat domain 3.  (NCBI Entrez Gene Database, 55159)

Genes (22):
APP, ATM, COA1, ELAVL1, HSP90AA1, HSP90AB1, LGR4, MDM2, RPA1, RPA2, RPA3, RPS27A, TP53, UBC, UBE2D1, UBE2D2, UBE2D3, UBE2D4, UBE2E1, UBE2E3, UBE2N, UBE2W

Link: http://www.ncbi.nlm.nih.gov/gene/55159
